fat pad
Mus musculus, Alliance of Genome Resources curated wild-type expression

Identifier: EMAPA:35340
Parent terms: part of adipose tissue
Child terms with annotated genes: epididymal fat pad (36); abdominal fat pad (2); inguinal fat pad (13); gonadal fat pad (148); interscapular fat pad (5); omental fat pad (1); periovarian fat pad (1); renal fat pad (7); retroperitoneal fat pad (1); mammary fat pad (5)
Aspect: anatomical structure

Genes expressed here (3):
- Plin1 (perilipin 1): (TS26, immunohistochemistry) PMID:29579167
- Glg1 (golgi apparatus protein 1): (TS28, northern) PMID:20023171
- Hoxa11 (homeobox A11): (TS28, knock-in reporter) PMID:34010606

Further genes annotated to more specific terms (187):
Psme1 Pdgfra Cdkn1a Ippk Cacnb2 Noc4l Plin4 Arl13b Synm Rmp64 Sncg Ikzf5 Mcam Fto Bmp4 Igf2bp2 Fscn1 Siae Rbp4 Npr3 Mettl28 Fzd4 Gjc1 Dlg5 Smim8
Col6a1 Slc25a25 Ypel3 Ucp1 Rabl6 Spata6 Tmub2 Hacl1 Cldn18 Ddit3 Lamtor1 Lum Pccb Mc2r F13a1 Gpr20 Fasn Retn Ncoa1 Vps39 Actg1 Sgpl1 Srebf1 Prpf18 Ankfy1
Pmch Prr15l Dpm3 Mbd6 Lrrc8a Vstm2a Ppargc1a Retsat Slc2a4 Hddc3 Erf Prkcq Psen1 Adcy6 Baiap2 Plcb4 Inf2 Rbp1 Fam20a Micos13 Tfe3 Cntfr Acvr1 Rnf10 Cox15
Ptprs Rbpms2 Ncoa7 Tmem184b Sik1 Ctdspl Casc3 Ucp2 Pdzk1 Rpgrip1l Klf9 C9orf72 Cfd Vwa1 Pygo2 Lep Fabp4 Ccl9 Notch3 Sephs2 Ghrh 2210408I21Rik Xk Ncoa5 Cul5
Arih2 Gpx1 C1qtnf7 Krit1 Oxtr Dctn2 Adamts15 Antkmt Socs1 Pparg Cilk1 Snx27 Caskin2 Dmp1 Lgi4 Adra2a Rbpms Ahsg Nr3c1 Nudt14 Ucp3 Fndc3b Zhx3 Tm4sf4 Syne3
Ptpdc1 Fzd2 Aplnr Lipe Plat Kcna1 Vti1a Cebpb Prelp Wtip Dram1 Rasd1 Cfap68 Cntf Eif2b4 Arglu1 Adipoq Ranbp2 Cdan1 Arap1 Fjx1 Mpzl1 Col6a2 Ssbp2 Bmp2
Cdk9 Jazf1 Cebpa Prodh Msx1 R3hdm1 Arhgef15 Bacc1 Ctsk BC106175 Il6ra Afap1l2 Arhgef12 Fam20c Tmem119 Ifng Scd1 Fbxl22 C1qtnf9 Zzef1 Snai2 Zfp106 Fgf21 Thbs1 Nfil3
Mid1ip1 Herpud2 Pum2 Tmem106b Phc3 Lama4 Rplp0 Cxcl12 Cops7a Rbp7 Slc39a7 Arl15
